Relations of Homo sapiens POLD2 in curated interaction databases, through Pathway Commons

POLD2 interacts with AMZ1 (IntAct/BioGRID) [PMID 28514442, 33961781]; ANKRD49 (BioGRID) [PMID 33961781]; ASB10 (BioGRID) [PMID 33961781]; ATG16L1 (BioGRID) [PMID 30196744]; BCAR1 (BioGRID) [PMID 33001583]; BRD4 (BioGRID) [PMID 32416067]; C10orf88 (BioGRID) [PMID 33961781]; CCHCR1 (BioGRID) [PMID 21988832]; CCNF (BioGRID) [PMID 36114006]; CDK2 (HPRD) [PMID 16479163]; CDKN1A (BIND) [PMID 12522211]; CLEC16A (BioGRID) [PMID 36538041]; DISC1 (IntAct/BioGRID) [PMID 29961565]; DKKL1 (IntAct/BioGRID) [PMID 28514442, 33961781]; EIF1AD (BioGRID) [PMID 33961781]; EP300 (BioGRID) [PMID 21988832]; ERBB2 (IntAct/BioGRID) [PMID 25640309]; ERP44 (IntAct/BioGRID) [PMID 28514442, 33961781]; FOXK1 (BioGRID) [PMID 22863883]; GPR37 (IntAct/BioGRID) [PMID 28514442]; H3C1 (IntAct/BioGRID) [PMID 29568061]; H3C10 (IntAct/BioGRID) [PMID 29568061]; H3C11 (IntAct/BioGRID) [PMID 29568061]; H3C12 (IntAct/BioGRID) [PMID 29568061]; H3C2 (IntAct/BioGRID) [PMID 29568061].
POLD2 interacts with H3C3 (IntAct/BioGRID) [PMID 29568061]; H3C4 (IntAct/BioGRID) [PMID 29568061]; H3C6 (IntAct/BioGRID) [PMID 29568061]; H3C7 (IntAct/BioGRID) [PMID 29568061]; H3C8 (IntAct/BioGRID) [PMID 29568061]; HSCB (IntAct/BioGRID) [PMID 28380382]; KCTD13 (BIND/BioGRID/HPRD) [PMID 11593007]; KIF14 (BioGRID) [PMID 31586073]; LIG1 (BioGRID) [PMID 35831314]; LRRK2 (IntAct) [PMID 31046837]; LSM6 (BIND/IntAct/BioGRID/HPRD) [PMID 15231747]; MAD2L2 (BioGRID) [PMID 30154076, 30254264]; MMS19 (BioGRID) [PMID 22678362, 26344197]; MYC (BioGRID) [PMID 29467282]; NAB2 (IntAct/BioGRID) [PMID 28514442]; NIBAN1 (BioGRID) [PMID 22863883]; NR2C2 (BioGRID) [PMID 30463901]; NUGGC (BioGRID) [PMID 33961781]; OFCC1 (BioGRID) [PMID 33961781]; OGT (BioGRID) [PMID 32994395]; OPTN (BioGRID) [PMID 33545068]; OSBPL9 (BioGRID) [PMID 26344197]; P4HA2 (IntAct/BioGRID) [PMID 28514442]; PCNA (BIND/IntAct/BioGRID) [PMID 11328591, 11986310, 16000169, 24939902, 26030842, 26496610 and 1 more]; PHF8 (BioGRID) [PMID 33961781].
POLD2 interacts with PLEKHA4 (BioGRID) [PMID 31091453]; POLA1 (BioGRID) [PMID 35831314]; POLA2 (BioGRID) [PMID 26344197, 35831314]; POLD1 (IntAct/BioGRID/HPRD) [PMID 9286699, 12403614, 16510448, 26344197, 26496610, 27684187 and 4 more]; POLD3 (IntAct/BioGRID/HPRD) [PMID 10852724, 11328591, 12403614, 16000169, 16510448, 28514442 and 3 more]; POLD4 (IntAct/BioGRID) [PMID 12403614, 16510448, 28514442, 31449058, 33961781]; POLDIP2 (BIND/HPRD) [PMID 12522211]; POLDIP3 (BIND/HPRD) [PMID 12522211]; POLE (BioGRID) [PMID 35831314]; POLE3 (BioGRID) [PMID 35831314]; POLH (BioGRID) [PMID 25662213]; PPP5C (IntAct/BioGRID) [PMID 28514442, 33961781]; PRIM1 (BioGRID) [PMID 35831314]; PRIM2 (BioGRID) [PMID 35831314]; PRKN (BioGRID) [PMID 35256949, 35509820]; RECQL4 (BioGRID) [PMID 29229926]; REV3L (IntAct/BioGRID) [PMID 28514442, 33961781]; RFC1 (BioGRID) [PMID 35831314]; RPA1 (BioGRID) [PMID 35831314]; SIRT6 (BioGRID) [PMID 24169447]; SLC25A48 (BioGRID) [PMID 33961781]; SOX12 (IntAct/BioGRID) [PMID 21988832]; SPANXN4 (BioGRID) [PMID 33961781]; SPRTN (BioGRID) [PMID 23254330]; STK25 (HPRD) [PMID 15670210].
POLD2 interacts with TOP1 (BioGRID) [PMID 35831314]; TOP2A (BioGRID) [PMID 35831314]; TRIM25 (BioGRID) [PMID 29117863]; TRIM67 (BioGRID) [PMID 36215168]; TSG101 (IntAct) [PMID 19549727]; WRN (HPRD) [PMID 11027336]; WRNIP1 (IntAct) [PMID 15670210]; XPO1 (BioGRID) [PMID 26673895]; XRN1 (BioGRID) [PMID 15231747]; ZRANB1 (BioGRID) [PMID 35944360].
POLD2 is affected by tetra-mu3-sulfido-tetrairon (IntAct) [PMID 14681455, 20334433, 23143872, 24449906, 31410467, 31449058].
POLD2 is in a complex with LIG1 (CORUM) [PMID 9563011]; MAD2L2 (IntAct) [PMID 14681455, 23143872, 24449906, 31410467]; PCNA (CORUM) [PMID 9114436, 9279361, 9563011, 11328591, 11968016]; POLA1 (CORUM) [PMID 9114436, 9279361, 9563011, 11968016]; POLA2 (CORUM) [PMID 9114436, 9279361, 9563011, 11968016]; POLD1 (IntAct/CORUM) [PMID 9114436, 9279361, 9563011, 11328591, 11968016, 14681455 and 2 more]; POLD3 (IntAct/CORUM) [PMID 9114436, 9279361, 9563011, 11328591, 11968016, 14681455 and 5 more]; POLD4 (IntAct/CORUM) [PMID 9114436, 9279361, 9563011, 11328591, 11968016, 14681455 and 2 more]; POLE (CORUM) [PMID 9114436, 9563011, 11968016]; POLE2 (CORUM) [PMID 9114436, 9563011, 11968016]; POLE3 (CORUM) [PMID 9114436, 9563011, 11968016]; POLE4 (CORUM) [PMID 9114436, 9563011, 11968016]; PRIM1 (CORUM) [PMID 9114436, 9279361, 9563011, 11968016]; PRIM2 (CORUM) [PMID 9114436, 9279361, 9563011, 11968016]; REV3L (IntAct) [PMID 14681455, 23143872, 24449906, 31410467]; RFC1 (CORUM) [PMID 9114436, 9279361, 9563011, 11968016]; RPA1 (CORUM) [PMID 9114436, 9279361, 11968016]; TOP1 (CORUM) [PMID 9114436, 9279361, 11968016]; TOP2A (CORUM) [PMID 9114436, 9279361, 11968016].